# ARID2 (AT-rich interaction domain 2) (part 1 of 4)

Organism: Homo sapiens
Source: TFLink, small- and large-scale evidence

Targets (13771):
CASKIN2, CAPN11, DHX40, TAF3, AKAP1, SEMA4C, PTPN12, SLC9A7, COL2A1, LARP4, ZNF169, TMTC2, SNAI2, HSPA1B, SNTB2, ZC3H12A, ERRFI1, NUDCD3, ZWINT, DUSP5, TMEM164, FDPS, SHOX, AFDN, DARS2,
EEF2K, UBR3, SLC16A1, TNPO2, SHKBP1, RAD21, COXFA4L3, MCU, RMDN3, LYL1, DHRS7, SFT2D2, SSX2IP, RANBP3, PLOD2, ERI1, MICALL1, PDE8B, PBX2, SEC22B, SDCBP2, ELF1, ZCCHC17, PKMYT1, FCGRT,
CCDC170, CCNG2, S100P, CBR4, PSMD9, SLC5A6, C4orf46, TUBB4B, E2F1, CNOT12, ALCAM, CDCA7, RUSF1, PXDN, MICOS10, RHPN2, MYCL, FBXL19, KCNN2, RIC8A, MIX23, TTLL5, PABIR1, POSTN, COX17,
MSLNL, GTF2H5, ANKRD13B, RTF2, THBS4, SNX12, ARMCX3, BPHL, MDH2, BDH1, DAGLA, DACH2, TSNAXIP1, TSPAN31, RPL6, PURA, IRS1, ABCF2, CYBRD1, ZNF8, ARHGAP33, RPH3AL, FTSJ1, SLC38A3, PLA2G12B,
CES1, ICAM5, CAMK1D, ZNF28, TM6SF2, CHD5, INKA2, NDUFA2, YIPF6, TMEM218, COXFA4, TMEM198, IGF1R, TIMM22, XRCC3, RAB6D, SLC25A51, DEAF1, ATP13A2, CCDC12, ZER1, SMARCE1, ZNF275, LAMTOR1, SNX21,
BTN3A2, ZBTB7A, USP12, KBTBD11, GULP1, PTGR1, NUP43, TMEM266, ANO8, PAX1, SAXO5, SLC25A1, PEX2, CDC6, ANAPC4, ERFL, ANKFY1, MAP3K2, LHPP, MAGI1, SLC6A2, SOS2, CYP4A11, ZDHHC18, TXNIP,
FHOD1, ELAVL1, CWC27, ZNF24, PKDCC, C8orf76, CHD1, HNMT, PGM5, GRIFIN, FAM13A, DPM3, SLC6A9, ZNF117, PCNX2, LEMD2, GSDMD, TTK, FRAT1, SOX1, WASHC4, RAB20, AGK, CYB561D1, C13orf46,
HYDIN, EIF4G2, EIF4E2, TMEM245, MTNAP1, MYO1G, CENATAC, PRR15L, UFSP1, MRPL17, SYK, MAOA, MAP7D1, CCDC160, MRPS9, EMC7, CREM, FBXO30, TTYH3, NCK1, COMMD3-BMI1, NBPF14, RAPGEF4, COMT, FAM218A,
PFKFB2, PDF, ATP5MC2, IFFO1, GASK1B, DZANK1, ZDHHC7, RNF40, OCLN, ATG2A, ANK2, DERA, CCDC106, NPPA, SCYL3, USP43, HSPBP1, HTR5A, LRAT, DIRAS1, IFNLR1, TEAD3, PRR14, USF1, DIXDC1,
TBP, PGAP1, ZNF782, ERC2, LIG3, GDAP2, SDHB, GEMIN4, MXI1, SYNRG, PNPT1, CENPT, TMEM250, TOR1A, OGA, PRCD, SATB1, STAB1, RNF180, WT1, UNC13D, SUZ12, SAXO1, ADD1, E4F1,
CYB5R2, RAG1, HSPBAP1, CYP27C1, CORO2B, TFEB, PTGER2, CUTC, ABCA5, NHP2, PDXP, ZNF772, GLA, SOAT2, PSMD5, LOX, DNAJC5, ZBTB48, PCTP, PLEKHJ1, EID3, POLR1F, EFNA1, NUP88, DNAH6,
MED28, FBXW9, ZNF579, SAP30, PAQR5, GID4, RCOR3, BCAT1, BBIP1, DRC12, SNX9, HCFC2, GLI4, TIMM17B, DHRS7B, FAM167A, C5orf15, PDGFRB, AFF2, SLC29A3, IL17RA, GNAL, DNAJC17, TMX4, PA2G4,
TULP2, CARD9, SMARCAL1, FSBP, NOC2L, DCUN1D4, EIF4E1B, MPZL1, EPHX4, ARSJ, STK16, CFDP1, BARHL2, ARL5A, METTL27, SSR1, FASN, FGF12, HPS5, NKX2-1, GPBP1L1, NIBAN1, RASSF7, ALKBH5, TTF1,
HTATIP2, FOXD3, PIDD1, RBM45, GOLGA2, NDE1, DLG1, CEMIP, ZNF804A, PCNA, SLC52A2, CABP7, SCAPER, TBC1D31, SLC5A2, PGBD3, SPECC1, PARP10, C2orf81, SRXN1, PTBP2, MYLK3, CFAP210, ACOT13, SETD1B,
WDR62, CHRNB2, NOS3, SLC7A5, FAHD2B, ZNF425, GCFC2, ADAMTS6, CTU2, DEPTOR, RABGAP1L, KIDINS220, SLC36A4, APC, LONP2, AIMP1, PSMA5, IDE, GH1, COPB1, KATNB1, CCDC22, SPAG7, RALYL, ATP8B3,
VPS35, BOC, NOXA1, RHCE, CHSY1, CCND1, CCDC74A, RRP36, TMED5, PGAP2, AZIN2, DAZAP1, FHOD3, MBLAC2, ZNF598, SCN4B, ZBTB7B, ERCC2, FOXJ3, CEP290, SLC31A1, RAB36, PIERCE1, REM2, CLIP1,
DNAAF5, GMCL1, CWF19L1, ZNF81, GPBAR1, BORCS7, FLNC, SLC39A9, MAPT, HIF1AN, SECTM1, TPBG, ASPDH, RHOB, ZNF2, ABCC12, DPH2, PRPF39, KMT2E, ZNF335, APC2, ARHGAP18, TMEM232, RC3H1, PHLPP2,
ZBTB3, TMEM254, RAB18, RAD21L1, GPSM3, RBM41, WDR76, NFATC2, AK1, LARP1B, ASTN2, FBXO22, LOC100505841, TAF2, TRIM21, TRPC4AP, TLE6, SCN3B, ZNF600, IPO4, WDR36, MUC6, SAYSD1, KLHL7, PAK3,
MBIP, SLC49A4, CCDC71, SLC4A1AP, POLE4, SEPTIN7, C5orf24, CCDC85C, UBN2, CDPF1, EEF1E1-BLOC1S5, EGFL7, SLC5A5, PRKCA, ZNF430, TAPBPL, SLC23A2, SMG7, ISYNA1, KLRD1, TXNL4A, ARID1A, CREB3L2, PDZK1IP1, RPS3,
NFRKB, ZNF256, RPS11, CMPK1, TMEM184A, MCCC2, SLC2A8, ABHD16A, CASP2, TRIM71, SEC14L1, ARIH2OS, RACGAP1, INPPL1, PCID2, INTS12, BACE2, ARL2-SNX15, TIPIN, CALU, HP1BP3, GRB7, TM2D2, SUPT4H1, PIM2,
CLCC1, FBXO21, EIF6, SHMT2, PALS2, NOL6, CD24, GOSR2, LRRN1, RBM39, IFI30, PSTPIP2, DDX52, MAP3K6, SETD4, RPS14, RHOT2, DTWD2, ZNF418, F5, CST3, UQCRH, WNK2, SLC27A2, TMEM167B,
TALDO1, UCP3, SCAP, C2CD3, SHC4, SWSAP1, PLAU, PSMD14, PHKA2, COMMD9, NAB1, ZNF480, MUS81, CACNG4, GIGYF1, ZFP91, ESCO2, SPTY2D1, ALG5, PURG, CCDC175, RNF151, ISCU, COQ4, FGFBP3,
NR1D2, ARF3, PPP1R3B, MTRR, WDR24, AGPAT1, GOLGA5, MED17, ADISSP, ZNF74, TMEM271, ADAMTS16, ECPAS, BICC1, RBSN, DBX2, ACTMAP, PHF23, DIO1, PHACTR2, SRSF4, MANSC1, PPIH, YES1, ZFP36L2,
ARID1B, FCHSD2, GSPT1, TMPO, PHF20L1, ARHGAP21, COPS3, RPL28, POLR2I, ZNF583, DYNC2I1, ZNF222, SIGMAR1, ZNF780A, CCDC86, MAN2C1, UGT3A2, TAF5L, USP33, INTS13, LOC645967, PTDSS2, MCC, COL12A1, IMMP2L,
SLC46A3, PIH1D2, TRIM54, GNAI2, PDZD9, CCDC85B, MAP3K11, EMSY, SPRED2, IQCC, DUSP1, SULF1, ZNF491, MORN4, APH1A, ZNF250, SHOX2, ZFTA, SASH1, RNASE11, FBXO7, GJD2, UPB1, AGGF1, EME2,
IL6R, GRIK3, TIGAR, GPX8, ZMYND11, TCP11L2, CCSER1, PDE3A, ZNF576, PABIR2, IKZF5, NTN4, NF1, UXT, SGF29, SLC25A21, PUM1, GAMT, ZBTB16, BIRC6, CHMP5, PRMT2, CYP2W1, ANO3, ZNF419,
ADCY5, HS3ST4, ZNF33A, ATAD2, DNAJC16, GRID2, ZC3H8, ZNF25, CITED1, GAS2L3, IQGAP3, ALG11, ZNF235, PFDN5, DENND6A, SNX10, SPATA13, ARMC1, INTS3, PCNX1, ERICH1, NFXL1, NOS1AP, ZNF813, GPSM1,
MAB21L3, FGF1, TBC1D8B, GPR157, PAPSS2, CKLF, TUSC2, LYSET, MTMR12, DDOST, ALPK1, PCDHGA10, TIGD2, CHI3L2, GSAP, CACHD1, MTERF2, DOP1B, RBM7, HNRNPA1, PIANP, NDUFV3, POLR2J2, KIF5B, FGFR4,
PPP1R12C, ZNF362, FAM219A, OASL, ASB13, FYB2, DDIT4, GLI3, CORO7, CHM, RUNX1, PCGF5, APOL3, APEX1, MTARC2, ANKRD42, APPL2, CARINH, ATAD1, MN1, PITPNA, SPATC1L, PIP4K2B, ZNF114, C19orf33,
GNGT1, ZNF106, NKD1, PLAG1, PBX1, PPP3CB, CHTF18, SCARF1, SSC5D, VASH2, AQP11, TBC1D2B, PDE10A, ZNF302, RBL2, TERF2, SPTBN1, BLCAP, LDOC1, RAP1GDS1, FAM221A, NYAP1, KCTD20, TBC1D20, MOCOS,
PWWP3A, THAP8, LRFN5, SFXN5, IQCK, COMMD2, WFS1, FAM120B, CTNND1, LRIG1, TUT4, PHYH, RABL2B, ISCA1, WDTC1, SLC2A12, SERF2, FLT3, H2AC4, CHMP7, NUMBL, TSNAX, ZMYM5, TET1, PLAAT1,
ASPNAT, CHRNA5, NASP, TANGO6, RUMY1, ZSWIM1, PTDSS1, ZNF595, AIG1, GPHRB, CERCAM, EEF2, MEGF9, ADAM22, SRP14, ETNK2, SGSM3, CREG1, ANAPC10, PPP1R3F, ODAD3, TNIP1, POU4F1, ATP6V1H, TRIM14,
SDHD, ZFYVE19, ZNF251, MPP1, FARP1, CEP63, NCAN, MAP9, PHAF1, SRR, STBD1, ANKMY2, OSBPL2, RHBDL1, SLC12A4, NUF2, PROK2, TMEM150A, CARMIL3, NUDT14, ORM1, CWC25, ZXDB, WHAMM, EFNB1,
DMGDH, DHRS1, POLG2, ICA1L, MZT2B, PTPN11, HOOK1, KCNG3, PRXL2C, TMEM63A, SLC2A4, JAK3, MAP3K13, TP53TG5, ZBTB8A, NDRG2, ZDHHC17, DNAH2, MAPK8IP2, SRF, PRCC, NSDHL, APOE, BHMT2, RP2,
CIMIP6, SLC17A7, OCIAD2, AP2A1, FBXL14, RSPO2, ANK3, BSCL2, ACTR3B, ZNF544, NR2F2, EID2B, MIB2, CTRB2, MYBPHL, SSU72, DNAJC11, GRK6, NELFB, FIBP, FHL1, TMEM150C, TMEM59, FBXL20, PTCH2,
LAMC3, EDARADD, ZCWPW1, ANKRD27, ANKH, HDGF, SIRT1, DPH5, HEATR6, PDIA6, ERH, TADA1, NOX5, DTNBP1, HOOK3, HDHD3, CTSV, DNMT3A, CFAP184, SYNC, MECOM, RAP2A, WNT5B, SMTNL2, HM13,
ATP1B2, GRIN2C, SAV1, TEFM, MORN3, RELT, DYNC1LI2, THAP1, SEMA5A, CCDC102A, B4GAT1, DHX32, HLA-DMA, ANKRD16, IFT88, DNAJC27, PTRH1, ATXN7L3B, PXMP4, C12orf60, ESD, PLEKHH1, HSCB, HOXC8, PHF24,
MICALL2, TRIP6, SMAD1, PTPN6, FSTL1, MOB3A, PLD5, PAAF1, OSBPL10, ACOT9, SPATA24, UBE2W, MRPS15, WNK4, TNFRSF10A, FADD, ZSCAN12, PRKCD, TMEM52, MTCH2, POLR3K, NOL11, COMMD8, CBX2, WDPCP,
CNTN5, SORCS1, IFI27L1, CBY1, FAM13B, PHB2, KIF13A, ZFAND3, TRADD, SYT2, LIAT1, FZD5, PDCD7, SLC5A9, RBAK-RBAKDN, TIMM23, IFITM2, FIGN, C8G, MACIR, WDHD1, GPR19, NALCN, CCDC8, SLC49A3,
BAHD1, NTRK3, PCDHA5, MAN2B2, LMO7DN, SLC4A11, ZIC3, ADRB1, WASF2, KAT6A, HGF, SYNJ1, PRDM11, NAMPT, NUDT18, NPR2, CHCHD4, CLCN4, ARSD, CDH18, FOXC1, DHX58, NUDT19, ITGA2B, SLC35F3,
KLRG2, GMPPB, HSD17B12, VEPH1, ECHS1, NMU, ZMYND8, CCDC134, TIRAP, CTTNBP2NL, EXD1, GNA12, SVBP, MPRIP, EFEMP1, ATAD3B, TNKS2, IP6K2, POLR1E, KSR1, MTRF1, CSDC2, ADHFE1, MAFF, EPHA4,
WSCD1, STXBP3, C1RL, AKAIN1, DUS1L, ERC1, C19orf73, INPP5K, HLA-F, CHPT1, FBXO43, MGST3, PTPRO, NRXN1, CACNB2, KCTD9, CSK, CTXN2, TBX20, RBM25, PRDM8, IFIT1, RADX, ADAM10, UTP25,
VTA1, NANP, RTL5, STK38L, RND2, UQCC5, PCDHAC1, DOC2A, RNF113A, CHST11, CR2, ZC4H2, MCCD1, XPNPEP3, NOAZFP, RILP, BRPF3, FAM177A1, ZNF391, UBE2QL1, VPS18, TMEM259, EEF1AKMT4, MAP2K6, ZDHHC23,
PBLD, SRSF6, LRRC3B, PHB1, PMP22, TP53I13, ANKS3, NDRG3, THRAP3, THOP1, RPS26, CAP2, CHML, GPR39, NDUFB8, UNC119, HSPA4L, REEP2, RFC1, WWC1, PGLS, AKIP1, HYCC1, AS3MT, AKAP8L,
NAAA, ROR2, LILRB3, C21orf91, MAPRE2, MAGEH1, PRNP, SH3GL1, CNR1, PSCA, FBXO34, MYDGF, RNF215, MOSPD1, CD276, GTF2F1, SBF1, EBF2, CNOT1, BCAR1, VWCE, ZFAND5, TMEM65, ERN1, CHST10,
REEP5, SOX15, SMOC2, SEC16A, C6orf120, MAPRE3, NRM, SIRT5, RBP2, TMEM74B, NDC1, KIN, FERMT2, YAE1, KRABD4, FERMT3, YWHAE, JOSD2, KLHL29, CEP170, UFD1, ATP5MC3, MLLT3, HS3ST3B1, ENDOD1,
AP2A2, SHROOM3, DYNC2I2, ACP6, HIBCH, KATNAL1, UPK2, EML6, CNOT6, PCYOX1L, STAM2, ID2, MSN, LTB4R2, CTDSPL2, ZNF788P, GUK1, CYP1A1, PPP4R2, RAB37, PIK3CG, C20orf96, RELB, TFIP11, ZNF3,
GREM2, SSPN, DSG2, NECAP2, UPF3B, RPS5, HECW1, ZBTB9, FXYD5, SLC25A28, ZNF451, MARCHF8, CTTN, PSMD2, ACO1, NUDT17, H2AJ, KLHL24, ABCB6, LRCH4, SGSH, TERB1, UBAP1, ARID2, SIN3B,
USP20, TUBA1C, WTAP, SNAPC1, ATAD5, NXT2, ADRA1D, FGFR1OP2, CCDC88B, ZNF619, ZSCAN31, ZNF350, KCNJ11, MAMSTR, VAMP2, SEMA7A, AMIGO1, ADAMTS15, APLP2, C19orf81, IL12B, WRAP73, NAB2, OTULIN, CCDC24,
TTC39C, TCF21, NAALADL2, PSMB9, SENP8, PLCXD2, ZNF75D, FEM1A, MSX2, MAGEF1, ABCE1, CYP2D6, MAFG, PACSIN2, PARG, MIOX, TMEM178A, IGFBP1, CYRIB, MRAP2, COA6, GRIN2B, H2AZ2, SMYD2, KLF7,
EGLN3, RBP5, IGDCC3, MDGA1, C1QL4, FKBP8, SHLD1, AUH, DPAGT1, LIPT1, ADGRG1, SESN2, GAS7, FASTK, IRX3, BNIP1, BET1L, ZNF324, WDR77, MIA3, ZNF18, ITGB8, PCDHA10, VWA5A, SLC2A6,
NIFK, S100A14, RPL35A, FZD7, TMEM121, VSIR, PRKG2, MYOM2, RBM10, PPP2CA, CRELD1, IDNK, ZNF543, GAB1, ENTR1, SLC15A5, INPP5E, CC2D2B, RAPGEF1, SUPT3H, LBX2, PIGL, TMEM50A, RREB1, LAD1,
ZSCAN32, C9orf43, ITPA, BMP7, ASIC1, KCNT2, GGA1, AUTS2, COL8A1, DUSP10, OTUD3, ADAT3, TMEM238, RNF227, DCN, NOCT, STAG1, GNL3L, KCND1, ZNF76, CENPM, NT5C3B, PLOD1, CAVIN1, ARPP19,
GLRA2, ZNG1C, KLHL27, BOLA1, CCNF, CACNB1, C2CD4A, VPS35L, B4GALT1, RNPS1, PIK3R5, WDSUB1, HPR, CREBL2, CREB5, PREX1, ARMH4, ZNF746, MEPCE, AP3B2, FAM43A, NIPSNAP3B, BAK1, PHLDA2, EYA2,
SCG2, TEDC2, PATL1, ZNF765, EIF3M, LSM8, TM9SF4, SLC30A1, PERM1, SETD5, MAPK12, KIF21A, DUT, SEPTIN11, MYORG, ANKRD18A, AGBL5, SHISA8, SSNA1, SETD7, GRPEL1, LRRC28, CEP85, SAP130, ZNF800,
CDK13, RPS3A, BTN3A3, RASAL1, SLC25A16, NBDY, TBC1D9B, DBN1, TLE5, TTC9, SLC5A11, PTPRG, E2F5, KLF14, MED12L, CIAO2A, BRD4, CEP135, SLC7A6, MARVELD1, MNS1, RPL38, MKRN3, PIP5K1B, SNRPD1,
SYT1, CDH22, PHF14, ASS1, ZNF777, LEPROTL1, WASHC3, LSR, RAP1GAP2, CTDSP1, RCN2, CCDC80, GPRASP1, HSDL1, ILKAP, ZNF367, BMI1, AVEN, SMURF1, SEMA6A, RAD51, SPAG8, ARFGEF2, PAXX, WDR31,
TMOD2, TTC27, IDS, BGLAP, OTULINL, KIFAP3, CAST, VRTN, HNRNPF, DRC7, GPR68, CCDC14, CCL24, RAB13, SYNGR1, ETNPPL, SH3PXD2B, WNT7A, SYVN1, SHBG, ARSB, DDN, ATXN2L, C2CD2L, TMEM171,
NBPF1, PAFAH1B2, PDK1, COL25A1, CECR2, SCOC, FOXA3, CSRNP2, NUTF2, ANKRD17, CASP6, TJP3, USE1, FAM217B, RB1CC1, ELMOD3, PTPDC1, STKLD1, ZNF140, RSRC2, ZNF223, RGN, FBRS, SPG21, TRIM69,
ITFG1, NPHP1, HYPK, GFPT2, ZMYND10, IBTK, GTF3C5, USP36, SPIN2B, CEMIP2, MRPS5, KIAA1958, AP2M1, GSTM4, CFAP54, PHLDB1, NOL10, NT5DC3, DUSP15, TFAP2A, SYPL1, GEMIN6, RGCC, PDCD5, AHRR,
RBM47, H2BC17, NTAN1, FBXL16, DNAAF9, KIF1B, ATP6V0C, REXO4, UGDH, UBN1, SPRY1, MIR1915HG, CASP3, HIP1, PIP4K2C, ARFIP2, MTCL1, LY6H, MRPL51, HRAS, CDC14B, CLIC3, APOA1, GLCE, TM9SF1,
ACTN4, TMEM86A, MPG, MCOLN3, SOCS6, HMCES, EIF1B, CCDC149, DYNLT2B, POLR1A, CCDC7, DEXI, RHBDD3, PRKCZ, GABPA, ITCH, DUS4L, ACAA1, FARS2, CD2BP2, UPF2, TMEM187, NIN, CEP97, VEZT,
EGLN2, DACT1, MIDEAS, VWC2L, SLC4A5, SRSF10, PLSCR3, CAMTA1, URGCP-MRPS24, KIF3A, MEGF11, ECT2, YJU2, KMT2A, MLF2, TRIM62, DNAJC3, RANGRF, DOK5, OGT, PLD2, ACTR6, PTPRH, CASTOR1, PAQR9,
HSPA2, TCF20, LRRC74B, SSBP3, DERL1, SHISA2, PPP1R13B, QTGAL, FOS, NDUFAB1, XPO5, WASHC5, ZNF567, BLOC1S3, EDF1, ARSA, PTPN20, NAA38, CTNNBIP1, APOL2, LRRFIP2, CEP83, ZNF610, SAR1B, CA12,
CCDC169, DOP1A, PAX2, HHIP, SFXN2, ACTR10, TATDN2, PREPL, TLR6, COX6B1, MTX3, DYNC1I1, MSH2, KIF20B, CYTH1, SYT5, CCDC97, CCDC159, SLIRP-OT1, USP53, BOLA3, FAM193A, NSMAF, SKA1, SPSB4,
ATG7, RRAGD, ZNF43, TUBB2B, IQCH, MATCAP2, IFT74, MCTP1, RALBP1, SMC5, ZNF197, TPRG1L, CD55, C1orf74, HYAL1, FSIP1, GGCT, TOM1L1, TMEM134, HSPB2-C11orf52, KANSL1, TMEM267, SYT14, SHC1, KCNN4,
CPNE8, FXYD7, GUCD1, RCOR2, SLC25A20, PRELID1, RMI1, SMU1, CD68, UNC5A, EXOSC5, CAMK2D, STX6, ARFGEF3, NR2C1, SLC35B3, CCDC150, MRPL44, PWWP2A, SNCB, PPP1R10, LMNB1, ATP5F1A, ACD, BID,
SMIM14, CBLN3, RAB3GAP1, NIPSNAP3A, PTHLH, ECE1, MKNK2, WDR48, GPRC5A, TRPM4, RAB22A, PRRC1, ADGRF3, SLC38A2, PCF11, COX18, CASP7, TAF1, GRTP1, NT5DC4, GORASP1, KRCC1, APBB1, WAC, COBL,
PHKB, DIS3, PRSS36, ARID4B, VCPKMT, PDE4D, ATXN10, EXOSC10, ETFA, TRIP12, THOC1, SRRM5, EGFR, ZNF625, JDP2, ALKBH3, LRP1, GLE1, MTERF4, PGM1, CDC73, HOXC9, PRMT5, DCUN1D3, CATSPERD,
IPO5, MEA1, ALPL, SLC22A17, SMARCC1, MARCHF9, POMT1, CCL26, AGPAT4, CPNE5, ARMC7, CALR3, ZNF563, ZNF211, GXYLT1, PPP1R37, IGLV6-57, TBXT, ZNF671, NXPH1, OSTF1, EPS15L1, SLC39A6, VIRMA, SSH1,
CAMK4, LRFN2, NDUFB7, LY6E, GLB1L, DEUP1, PUS7, TNFRSF13C, AFP, APOBEC3F, APOBEC3B, PLEKHA6, PPID, LHFPL2, SP3, PHIP, ORC3, IQCB1, ABHD8, PRXL2A, NT5C2, SEC14L5, HOXB2, ZNF26, LARS2,
CALR, DPYSL3, CCZ1B, NUMA1, LOXL2, RETREG2, SYT17, CRTC3, FUT8, RAF1, ANXA6, HCFC1, CASTOR2, TNS3, ADARB1, ZNHIT2, MRPL13, ERLIN1, CRADD, RIBC1, PRC1, YOD1, FMO5, AGPAT3, TMLHE,
NFKBIL1, SDHC, CHAMP1, AMBP, NDUFB3, RFXAP, FRMPD4, FAU, PEX11G, GNG5, UBAP1L, NECTIN2, MRPS17, SGPL1, MARK4, ADRA2C, SEC14L2, HAUS5, ADCK1, GTF2IRD2, PIGP, PNPLA7, ALG9, NOTUM, BCAS4,
SIAH2, TATDN3, SNX11, AHI1, ACSL6, FKBP10, LRP8, IGHV1-24, GOT1, PEX39, FLNB, BARD1, LDAF1, PIGA, AKTIP, PARD6G, ZNF429, TMTC1, SOD1, SYTL4, UBE2C, CLDN6, GOLGA8A, NECTIN1, ANXA5,
SUPT6H, CA11, PLA2G4A, ATP13A3, DCXR, SMPDL3A, ATP5F1B, MFSD12, MRM3, PARM1, PPP4R4, ADM, LYPLA1, ZFR, ATRX, PLA2G15, TCEA3, LACTB2, RPN1, TMEM38B, SMNDC1, ARHGAP26, CAPNS1, TRMT2A, LAMA3,
ARK2N, LMCD1, GSTK1, TMUB1, DESI1, PAIP2, HIVEP3, TPT1, MFHAS1, MAPDA, FBXL2, FRMD6, STYK1, ZNF613, ZRANB2, GJB2, ITPR1, AP1B1, HSPA1A, MMAB, PYGL, NACAD, PML, NEK10, ADD2,
ZNF490, ZNF638, RIMKLA, SPEG, SNAP23, CHAF1A, HSPB3, ATP5F1E, DHX9, TBK1, SPOP, RANBP17, FAM227A, ZNF829, FAM222A, PRR14L, BTBD8, FREM2, ROR1, GPAM, GMEB1, AGER, FADS2, GIN1, RHOBTB3,
SIDT2, TMEM256-PLSCR3, LHX1, EXPH5, SZT2, PCNX3, MINDY2, NUP153, ENAH, HSPE1-MOB4, MYBL2, MAPK7, KCND2, GATAD2A, LRCH3, PPP1R42, CAMKV, PSENEN, CUL2, MPZL3, ZNF519, MCRIP1, FNBP1L, ING2, ATAD2B,
ZNF286B, ZNF296, AP5B1, CRIM1, IQSEC1, FBLL1, CNOT7, HELQ, AGFG1, NUCKS1, RHBDL2, ACOT12, PIGO, DYNC2LI1, EIF4G3, KCND3, SRCAP, DUSP9, ADRA2B, NUDT9, SAC3D1, RPL36A, ATPAF2, PSMC3, H1-2,
TEX22, EIF4EBP1, ARID4A, ZNF100, AP1S3, ZNF320, TFDP2, ELAVL3, NR2C2, ADM2, UBXN8, ATG4D, PRPH, TNPO3, KLHDC4, TARBP1, MME, PELI3, ZNF410, ALDH18A1, PLEC, SZRD1, ARNT2, ULK4, ART4,
CCNE1, SNX7, PARP3, ELOVL3, OAS3, KARS1, CD63, IGLV1-51, MEST, ING5, ZNF225, BUD31, LAMA4, RHOQ, FOXQ1, CYB5A, DDX10, TPM1, MBD3L1, GLRA1, DDX60, CAAP1, PTPMT1, PKD2L2, PTTG1,
GDF15, UPRT, FBXO2, ABCC4, MED11, KLF13, EIF3K, GTF2H1, IARS2, GOLT1B, S1PR2, DENR, PLK5, PTPRM, ALK, LSM14B, MSI1, PSMB6, GABRB3, SLC2A10, CSTB, CEP44, KLHL20, PON3, DNAJC25-GNG10,
AKT1, FAM227B, ZNF234, NUP133, RHBDL3, PTPN1, SLC6A12, SEC13, DIMT1, FRMPD1, SPAG1, ATOSB, COPZ1, TRERF1, CERS1, NEDD8, RASSF3, NUDT15, MARVELD2, PHF1, MOK, BCL6B, POPDC1, SEMA6B, ZNF586,
DUSP2, PRMT8, MRPL28, MTMR1, OCIAD1, GXYLT2, MYO1C, ANKS4B, STXBP2, CITED2, VPS41, TENM4, MRPL49, CHD1L, RASGRP1, TTYH1, EMX1, PAX9, RRM1, MTIF3, LMAN2L, HEATR1, HACD3, RALB, RNF152,
SANBR, EFCAB11, NPFF, PPM1L, CRKL, TPI1, RECQL5, PTPN9, TSC2, PKN1, STX1B, FBLN1, HNF4G, PUS1, DLC1, IL1RAP, SYN1, ENHO, ADSS1, CERS6, BORCS5, ANKRD40, IL4I1, PRPS1, ACSF2,
TPRKB, FUBP3, DNAJB5, TIMM21, GAS2L1, HOXA13, TYW2, ANKRD53, RBM43, COX20, DMKN, GINS4, ADGRE5, RNASE4, ABCC3, ELMO1, H2AC14, PCSK1N, SWAP70, TULP3, C1orf105, MGAT3, C19orf38, MYBPC2, ALG8,
MAP4K1, COPB2, ITIH2, RTN4, TFAP2C, ARPC4, FOXM1, CBFA2T2, AP1S2, GRPEL2, NARS1, RING1, TPD52L1, GALNT18, ZFP14, PCDH7, DDX42, EPHA2, ACOT2, ERO1B, LHB, NDUFB2, SUGT1, KIF2C, POLR2C,
GCKR, NHERF1, EEF1A1, FBXO41, SON, ZBTB6, ZGRF1, NIPSNAP1, SMPD3, ACYP2, PFDN6, RAB3D, NUDT16L1, NME6, ACBD4, AK8, POLD3, NOL8, UBE2B, QSOX1, TRO, URB1, SPR, ATP6V1E1, CD7,
ANKRD18B, NEIL2, IKBKG, THSD4, CCL2, TIMM10, OPN1SW, NIPAL3, NEU3, CCDC183, NAGK, PYCARD, MPI, NFKBIE, MIMS1, GCN1, FN3KRP, MED6, ZNF232, PCCB, GFUS, TPM4, TSPYL1, LPP, MIP,
NDUFB1, INTU, SMCR8, GPR63, RNASEK-C17orf49, PSMB1, PSD, FOXF2, ZNF85, CEBPZOS, CCDC62, SLC25A23, EHBP1, TANK, PPIA, LIPT2, ZNF621, RAB3A, HCLS1, SLC25A35, CCDC127, TREX2, TOP3A, EMC8, ZDHHC22,
PCSK5, VAMP1, SNX19, PLPP6, CNTRL, ID1, TIMM9, RPS10-NUDT3, TBCE, ZNF236, BRI3, RBM20, MRPL11, RPP21, RAB8B, WDR26, CHIC2, ZNF487, INAVA, C22orf23, SFN, DKK3, TCEA1, ATP5F1D, EXOC6B,
MET, CCDC126, DNAJB14, PIBF1, CPSF2, ADCY3, AMN1, RNF217, GEMIN7, ALG10, GPALPP1, NPL, NEK2, DTX3L, SMARCD1, LAMC1, SMOX, SLC67A1-AS, PMM2, FBXL5, PSME3IP1, SH3BGRL, PKNOX1, PRRG4, AKAP10,
ELANE, L3MBTL3, BBS2, MROH5, EPC1, FGFR1, STX4, R3HCC1L, ZC3H4, CLDND1, ITGB1BP1, NBR1, GPN1, ZDHHC14, SUPT7L, CSPG5, RFC2, MFSD6, BRWD1, PLD4, TSPAN19, ATP1A3, HGFAC, DHRS4, PSMB3,
PPP1R26, RMDN2, PIGU, RAX, OXSM, ZNF92, TCF7, CDC42EP5, BRD9, POFUT3, NCBP2, STIM2, FAS, PRPF19, TASOR, MPPE1, XXYLT1, ANGPTL2, TPGS2, LEAP2, TBC1D17, REPS2, TP53INP2, SLC43A2, ZNF672,
MED31, ST6GAL1, SNIP1, RAB40C, THAP10, ALS2CL, PRRT3, SLC16A7, ZNF180, HSP90AB1, PGK1, BTN2A1, MMADHC, NUP54, NDUFAF4, BROX, NAGA, CEP112, CXCL12, CENPV, ALDH16A1, C2CD2, PAAT, UBA5, CALML4,
CCDC91, RNLS, DIAPH2, MAP3K21, MTO1, ARK2C, DNAJC8, STK33, POC1A, ADCK2, SLC22A4, C18orf21, ATG9B, PVALEF, RASSF5, THBS3, DNAL4, SLC39A8, ADAMTS5, ZNF354C, PSMA4, DDX50, PET100, GNA13, KIF2A,
DPH7, PPAT, PCBD2, CCNH, NRAS, GAPDH, PMS2, VHL, CIT, ARL8B, ZNF33B, MINDY4, CYBA, SPATS2, SLCO4C1, TARDBP, BIK, STRIP2, GUSB, EIF3D, SLC20A2, TTR, CISD2, TNPO1, PLD6,
LZTS3, PLB1, P2RX5, ANKRD20A4P, FLT3LG, TAF15, RPS27A, FAM187A, CNBD2, NUP160, SLC25A36, DNAJB6, ELP2, SKI, APOO, SPATA6, NBEAL2, CTSB, RGMB, NRF1, TERT, PRR34, TGIF2, SLC22A31, RAI14,
OTUD6B, KMT5C, PTGES3, DEPDC7, HTRA1, DENND5B, MAD1L1, NDUFA5, BLOC1S1, SELENOH, GFY, STAM, TESK2, LOC730098, SF3B4, DDX39B, KCNS3, SCAMP1, SORD, ZWILCH, NCBP3, GABPB1, RIMS4, WDR83, CRIP3,
MTA3, SLC24A1, PLA2G7, SMCO4, PNMA8A, ARMCX4, ASB1, ENDOV, NUP98, RPS19BP1, CDH8, GDF5, ZNF655, NCMAP, KMT2C, OIP5, RAD54B, PPP1R9B, CCDC144A, SERINC1, HIBADH, KLHL21, PLK4, LRFN3, INHA,
PDCD6, GTPBP10, TDP1, ATP9A, SPINK13, MISO1, ZNF593, SNCAIP, ADAMTS4, FAM117A, OSR1, TUFM, LURAP1L, ELMO2, FAM78B, CBFA2T3, FBXL13, NAXE, NSFL1C, RSPO1, CSHL1, TESMIN, PIP4K2A, BCLAF1, MINDY1,
CRNKL1, KPNA1, SUMF1, PLCB4, CDC42SE1, ZSCAN10, UNC93B1, RALGAPB, ROBO1, MIOS, TMEM101, CEP128, ANKRD26, NCF4, ZNF730, VPS25, MKS1, KCNJ10, LTV1, H1-6, DYNLL2, AP3M1, CEBPG, FZD8, NHSL1,
COQ7, STRADA, TMEM175, RHOBTB2, FAXDC2, DNASE1, RPL17-C18orf32, MTAP, RHOV, GLRX3, ADGRG6, ASGR2, GOLIM4, LEMD1, ZNF30, PSPC1, DPY19L4, ITGA7, FAR2, ABTB3, FGFR2, SLC35E2B, EPHA8, CASP4, RGS17,
STK25, RNF38, ECH1, BHLHE41, CNTN2, GKAP1, LLGL1, VPS26B, TRAJ45, CACUL1, SPTBN5, RPL29, NUP188, VANGL2, THOC7, CAPN10, SPAG5, KLHDC8B, FAM50B, SULT1C4, MFSD2B, CLP1, MOGAT1, TMEM156, PROM1,
LY6G6D, GPR146, SCGN, DAD1, LETM1, GET4, PEX5L, NKX1-1, KALRN, SMIM10L1, SLC9A1, PHF20, TACC3, KLC4, ZDHHC12, TIAM1, VTI1A, PIK3CD, PDXK, NUBP1, OBI1, CETN3, PANK2, STX17, SLC39A11,
ALG13, CCDC25, ARCN1, ATP8A1, EOGT, FAM174C, PCSK1, HRK, CYTH3, DHX8, NFAM1, L3MBTL2, NAGLU, B4GALT2, PCLAF, ABCG1, CMTR2, AHSA1, NVL, BCDIN3D, ARL4D, SATB2, LRRC41, ZFYVE28, SLC25A44,
ANKRD37, ALDH9A1, NCAPG, HES7, TPPP3, PNKP, CDH2, PDE5A, STYX, BAMBI, NIBAN3, PI4K2B, GRM1, CREBZF, SMARCD3, NAE1, SOX11, FBXO44, ATP6V1C1, WDR25, GFM1, FGF19, NDUFS1, SNAPC4, CSNK1A1,
PRR5-ARHGAP8, MKRN2, HENMT1, MRO, CPSF3, SUDS3, SH3GL3, PMS1, PHYKPL, RNASEH1, PEF1, ANKFN1, ULBP1, CTNNA1, DCP1B, CCS, AMOTL2, ARTN, UNC13A, RAB40B, DTWD1, RDH10, EGLN1, KCNQ4, FHL2,
PSORS1C1, IER5L, FDXR, RPL7A, SLC35E1, NDUFAF1, ZNF283, KCTD18, SPTLC1, MAN2B1, ERVMER34-1, NBEAL1, OSGIN1, SH3D19, AMIGO2, SLC1A2, C9orf85, WDR81, DHRS2, RRAGB, PCIF1, PLPP7, IPO13, PLBD1, NEDD4,
RSPRY1, STAP2, PLEKHF2, PYROXD2, MAPKAPK3, PDCL2, GOLGA1, C17orf107, CACNA1B, CFAP61, PDZD4, CFAP43, ITGB1BP2, YWHAQ, PDE4B, SESTD1, WNT4, PLEKHG4, PDE9A, PCDH19, GNL3, RAPGEFL1, NLGN2, NRSN2, GABARAP,
GART, ST7L, MYBL1, TOP2A, EIF5, TNFRSF1A, PKIG, TMEM70, SHISA5, KIF26B, RAD50, CD58, UBE4A, EPHB2, PITRM1, PHPT1, FBXL7, TMEM184B, SPIRE2, LRRC8E, MCM6, RCC1, EPHA5, MROH1, JMY,
CLK3, CAGE1, SLC31A2, KCNQ5, TRIB2, UTP4, PRSS27, IFT20, ZNF891, TFRC, FAF1, PNMA2, MAP2K4, MTREX, ADGRE2, NDUFB5, IFNAR1, RXFP3, CFAP206, MFSD8, ARHGAP1, UBA52, POPDC3, TMC6, USP11,
CAND2, PAFAH2, SP1, MYRIP, ABL2, F11R, LAMP1, PYURF, PANK3, PXYLP1, RAB2B, TOM1L2, UBC, ZNF496, SCAMP4, TGS1, MAEA, ALDH3A2, TM2D3, TMCC2, DIDO1, CIRSR, MARCHF6, ZMPSTE24, CPSF1,
PIGBOS1, PHRF1, DMRT3, PTPRN, PLAAT3, POP5, TONSL, TIMM44, DVL3, CDC45, TRIM36, PINX1, PCBP1, CIPC, ANKRD33B, ANTXR2, ZNF549, ORC1, PPP1R3C, TMEFF1, ALG1, BLOC1S5-TXNDC5, ZFAND2A, ZNF510, KLK1,
DOLK, BTAF1, HDDC3, CYSRT1, RAB11B, CSTF2T, DERPC, UFSP2, KRTAP4-3, CLTA, B4GALT7, OSBPL11, MATN3, HMBOX1, DUSP19, HAMP, JPT2, ZDHHC6, MTERF3, VCF2, LUC7L, PDE11A, PDE4A, FARSB, IFT52,
EEF1E1, C12orf76, C17orf58, CD274, CASKIN1, TLE1, CRACR2B, RDH11, ARHGAP28, MEN1, GPR137C, IGSF9B, MYMX, CCDC117, TRIM25, SLC45A4, EIF5A, TRGV5, CEP295, NFX1, GLRX, RBM4, EHMT2, HS3ST5, SLFN12,
CHMP3, MLLT1, SLC25A48, PKP3, SIGIRR, IFI6, BMPER, RPL10A, RO60, S100A16, VPS72, MRPL48, ZNF441, PLPPR2, PHACTR3, LAG3, ICA1, DHRS3, CHST7, CMAS, ZNF568, ENPP4, NYNRIN, PCCA, SUPT5H,
EXD3, ARFIP1, KLRG1, SAE1, NLRX1, HCRTR1, RBM15, MGST1, GNS, CHCHD3, FMNL2, HPS3, TMEM102, PCSK9, MIS18A, LATS2, ZNF101, KHDRBS2, MAT2A, TRIM68, FARSA, PPP1CC, GOLPH3, MRPL45, PRKRA,
PLCL2, ZNF689, LYSMD1, RAB4A, CHADL, GTPBP4, NPEPL1, MVB12A, COMMD4, ACTL6A, ZNF749, RINL, TADA3, ATP5MG, CCL20, WIPF1, VCP, ADRA1A, POLA2, EGR3, SLC7A1, UBE4B, LRRC72, FKBP3, VARS2,
RASA4, INPP4A, SEC16B, MECR, GRIA2, MAST4, ZNF575, KRT16, FAAP100, RHPN1, WDR90, RPL21, NPFFR2, CD70, PFKFB4, NPTXR, CNEP1R1, CHCHD10, RGS4, CYB5D1, MDK, NPTX2, TENT5D, SYNGR3, FBXO42,
IFT38, FNDC3A, NTRK1, REPIN1, PDHX, CDC34, AP1AR, RIMBP3, ANKRD31, THAP6, MCM7, UTP18, CDV3, PRDM1, NEK5, KIF3B, SKAP2, SARM1, CELSR1, ERP44, RTL8A, DQX1, ILRUN, SRSF8, CALM3,
ABHD15, EIF1AD, LURAP1, SLC12A5, UBFD1, YBX2, GGT7, UBE2S, FANCB, EHMT1, UBXN4, S1PR1, TRUB2, SDHAF3, COL27A1, TTC36, MYL3, SPRED1, BRINP3, GRAMD1A, RTF1, NRXN2, HSPB2, GLUD2, ZNF805,
AKR1A1, ATP8B2, KIAA1143, BTF3L4, RSU1, CFAP298-TCP10L, ADORA2B, SNED1, PPP1R13L, COL26A1, ZSCAN29, CD200, RCN1, RPP14, SHISAL2B, ELN, C11orf96, TMEM41B, PIK3R4, IL10RB, RASAL2, NOLC1, PDHA1, PPA2, AZI2,
ADORA2A, SPRY4, SLC37A2, TNFRSF19, RAB27B, SYNDIG1L, PAQR3, FAM241B, TEC, NUP58, OXLD1, ZFTRAF1, CPLANE1, ADGRA2, SARAF, FBXO32, GEMIN2, DDX17, AGAP2, TRMT2B, BANF1, ASCC2, ADNP, PRMT6, DCLK1,
CDKL5, DKFZp434P228, KCTD10, STIMATE, PSMB5, ZIK1, SMC1A, SLC25A30, ARF6, NADSYN1, SMDT1, ARHGAP40, CLRN2, KCNJ2, CFAP52, SHOC2, OLIG2, EHD3, ABCG4, BEX2, MDN1, HUS1, RBIS, CARS1, NEURL1B,
GIPR, ABLIM1, EIF2S2, GALNT17, SAP30L, EFNB2, WDR83OS, HEMK1, ANKRD23, ATP6V0E2, BBLN, ZKSCAN5, MAML3, SND1, ZNF718, MAP2, P2RX4, BZW2, DEGS1, TENT4A, PARP2, NSL1, SEPTIN8, H2BC11, GPR108,
BRF1, FASTKD4, NFIX, SPTBN4, C9orf78, SMUG1, TWF1, MFAP3L, METTL4, SLC66A2, RNF20, PLD3, TEAD2, GSDMA, CDT1, SLC25A4, DDX54, AJUBA, MATN1, BDKRB2, AFAP1L1, PIAS2, PAM16, MSL3, NFE2L2,
POLR2K, NOP14, M6PR, SPTSSB, SIAE, CARMIL1, COX4I1, CYREN, RPL4, NHLRC2, ZNF516, PTGER1, PCGF1, INSYN2A, BNIP3, MAT1A, THOC6, BCS1L, FANCM, FRA10AC1, CTHRC1, ITGA11, CLDN23, CAT, SLC12A2,
C19orf12, SMC6, ALDH1A3, DDX31, COPRS, PRDM4, ZBTB41, REC8, AKR1B1, ACTR1A, NUAK1, RAB39A, SCFD2, ZEB1, IL13RA1, PPIL3, CHPF2, LIFR, PACRGL, ACO2, ELOVL6, ORAI1, TRAPPC8, SYT10, ALG3,
KPNA2, IGF2BP2, TIMM50, GNA11, OTUD7A, ATF6, SUMF2, FGF5, ONECUT1, HSD17B14, RAB7A, COMMD10, RAPGEF3, GALNT9, RPS2, NELFE, AEBP1, SPATS2L, USP7, VILL, DGKK, RPP25L, LTBP1, TACC1, SPCS2,
RAP1GAP, MAF, DDX27, GRIN2D, ATM, RBM6, SRC, SLC25A43, ADIPOR1, MBD6, VSTM4, GIPC2, KCTD19, MAP1LC3C, LRRC4, THG1L, SLC39A1, ERLEC1, GINS3, UBQLN4, NKD2, DNAH11, FAM43B, CTNS, TMSB4X,
MYLK, KIAA1328, TJP1, PGAP3, LRRC3, SKA3, DCAF12L2, BSN, CABLES2, PREX2, PLCB1, GABARAPL2, MLYCD, SMIM29, PGM3, GLYCTK, FAM53A, TOGARAM2, HDLBP, SEPHS1, SOCS7, SAP18, PNRC2, SCAMP3, NADK,
IRAK1, FTSJ3, TCEAL3, ARHGAP10, CLASP2, SLC9D1, ALKBH2, B3GALT4, ANKRD13D, LRGUK, MED29, DCDC2C, FUZ, INPP5J, TASP1, LYRM7, DCAKD, NAA15, ZNF527, SLC44A3, ZNF274, RICTOR, WFIKKN1, ZNF792, CDCA4,
TXNDC11, MYO19, PCDHGB7, ENTPD4, ARID5A, CNKSR1, NAA10, TGFBR3L, AARS1, PHOSPHO1, RSPH3, AHDC1, COBLL1, RFC5, CXCL3, NDC80, TGM2, MON1A, NPAS2, DCAF16, FREM3, NUDT4, OPHN1, MGAT2, CYP3A43,
NKAIN2, IL17D, GTPBP1, ABCA1, DOCK3, PLIN3, CCDC32, TMEM132A, ADGRE3, TPK1, UXS1, XRRA1, PARPBP, SLC39A10, SEC23B, FAM241A, MYL5, YY1, PLXND1, CLN5, ANXA3, PLRG1, LRATD1, PRRC2C, FAM228B,
TSPAN2, HSD17B6, TRIM65, MAT2B, NET1, ISG15, SPDYA, USP1, AKIRIN1, IL15, ODAD1, SRRM1, INPP5A, ZNF134, NDUFA3, RGS9, AARSD1, MTA1, VPS8, PLEKHA5, MSX1, LSP1, ARHGEF6, C16orf86, BAALC,
MRM2, FUT5, RPL27, ZNF207, ZBTB25, LGR5, ORMDL3, GORAB, MPST, H4C1, CBX7, SLC26A6, GAL3ST3, NMUR1, NUDT2, ITPRIPL2, ECSIT, MTHFR, PLXNB2, MCMBP, PHF21A, VDR, HNRNPA2B1, NUDCD1, FABP1,
EGR4, NPM1, ZC3H14, FSTL4, CHN2, IQUB, RPS28, MINDY3, POLR2H, JMJD7, SOX7, NBPF9, PEBP4, MOB1A, NUSAP1, CHMP4B, BCL2L12, TRDMT1, MEMO1, NUDT12, SHMT1, CAPS2, EIF2S3, MPHOSPH9, HECA
